microRNA set: Colorectal adenomatous polyposis autosomal recessive
Species: Homo sapiens
Database: miEAA, MNDR precursor

microRNAs (1):
hsa-mir-135a-1
